# EED (embryonic ectoderm development) (part 2 of 6)

Organism: Homo sapiens
Source: GTRD 20.06
Method: at least one ChIP-seq meta-cluster of the factor in the promoter, -1000 to +100 bp from the transcription start site

Bound genes, continued:
CEP350, CEP41, CEP44, CEP57, CEP57L1, CEP63, CEP68, CEP72, CEP76, CEP78, CEP83, CEP83-DT, CEP85, CEP85L, CEP89, CEP95, CEP97, CEPT1, CERCAM, CERK, CEROX1, CERS1, CERS2, CERS4, CERS6-AS1,
CERT1, CES2, CES5A, CFAP119, CFAP144, CFAP157, CFAP161, CFAP184-OT1, CFAP20, CFAP20DC, CFAP263, CFAP276, CFAP298, CFAP298-TCP10L, CFAP410, CFAP418, CFAP45, CFAP46, CFAP52, CFAP57, CFAP58, CFAP58-DT, CFAP65-AS1, CFAP68, CFAP69,
CFAP69P1, CFAP74, CFAP97D1, CFDP1, CFL1, CFL1P1, CFL2, CFLAR, CFLAR-AS1, CFP, CFTR, CGAS, CGB7, CGGBP1, CGN, CGNL1, CGREF1, CGRRF1, CH25H, CHAC1, CHAF1A, CHAT, CHCHD10, CHCHD2, CHCHD3,
CHCHD4, CHCHD5, CHCHD6, CHCHD7, CHCT1, CHD1, CHD2, CHD3, CHD4, CHD5, CHD6, CHD7, CHD8, CHD9, CHD9NB, CHDH, CHEK1, CHEK2, CHEK2P2, CHFR, CHGB, CHIC2, CHID1, CHILL1, CHKA,
CHML, CHMP1A, CHMP2A, CHMP2B, CHMP5, CHMP7, CHN2, CHODL, CHPF2, CHPT1, CHRAC1, CHRD, CHRDL2, CHRM1, CHRM1-AS1, CHRNA1, CHRNA2, CHRNA3, CHRNA4, CHRNA6, CHRNA7, CHRNB4, CHRNE, CHROMR, CHST12,
CHST14, CHST15, CHST2, CHST3, CHST4, CHST6, CHST9, CHSY1, CHTF18, CHTF8, CHTOP, CHURC1, CHURC1-FNTB, CIAO2B, CIAO3, CIART, CIB1, CIB4, CIBAR1-DT, CIC, CIDEA, CIDEB, CIDEC, CIITA, CILK1,
CIMAP1D, CIMIP2B, CIMIP2C, CINP, CIPC, CIRBP, CISD1, CISD2, CISD3, CISTR, CIT, CITED1, CIZ1, CKAP2, CKAP2-DT, CKAP4, CKAP5, CKB, CKMT2-AS1, CKS1B, CLASP1, CLASP2, CLASRP, CLCA3P, CLCN1,
CLCN2, CLCN3, CLCN4, CLCN7, CLDN1, CLDN10-AS1, CLDN11, CLDN12, CLDN14, CLDN14-AS1, CLDN16, CLDN18, CLDN7, CLDND2, CLEC10A, CLEC12A, CLEC16A, CLEC17A, CLEC18B, CLEC2D, CLEC3A, CLEC4G, CLEC5A, CLEC7A, CLGN,
CLHC1, CLIC1, CLIC3, CLIC4, CLIC5, CLIC6, CLINT1, CLIP1, CLIP2, CLIP3, CLIP4, CLK2, CLK3, CLK4, CLMN, CLMP, CLN3, CLN5, CLN6, CLN8, CLN8-AS1, CLNK, CLNS1A, CLOCK, CLP1,
CLPB, CLPTM1L, CLRN2, CLSPN-AS1, CLSTN3, CLTA, CLTB, CLTC, CLTCL1, CLU, CLUH, CLUL1, CLVS1, CLXN, CLYBL, CMAHP, CMBL, CMC1, CMC2, CMIP, CMKLR1, CMPK2, CMTM2, CMTM3, CMTM4,
CMTR2, CNBD2, CNDP2, CNGA1, CNGA4, CNGB1, CNIH3, CNIH3-AS2, CNKSR2, CNN1, CNN2, CNN3, CNNM2, CNNM3, CNOT1, CNOT12, CNOT2, CNOT3, CNOT4, CNOT7, CNOT9, CNPPD1, CNPY1, CNPY2, CNPY3,
CNR1, CNR2, CNTD1, CNTFR, CNTFR-AS1, CNTN2, CNTN5, CNTNAP2, CNTNAP2-AS1, CNTNAP4, CNTRL, CNTROB, COA1, COA3, COA4, COA6, COA6-AS1, COA7, COA8, COASY, COBL, COCH, COCH-AS1, COG1, COG2,
COG3, COG4, COG5, COG8, COL11A2, COL12A1, COL13A1, COL16A1, COL17A1, COL19A1, COL1A1, COL1A2, COL21A1, COL22A1, COL25A1, COL25A1-DT, COL27A1, COL2A1, COL4A1, COL4A3, COL4A4, COL5A1, COL5A3, COL6A1, COL6A2,
COL6A3, COL6A4P1, COL7A1, COL8A1, COL9A1, COL9A2, COL9A3, COLCA1, COLEC12, COLGALT1, COLGALT2, COMMD1, COMMD10, COMMD2, COMMD3, COMMD3-BMI1, COMMD4, COMMD6, COMMD7, COMMD9, COMP, COMT, COMTD1, COP1, COPA,
COPB1, COPB2, COPB2-DT, COPE, COPS5, COPS5P2, COPS7A, COPS7B, COPZ1, COPZ2, COQ10A, COQ3, COQ4, COQ6, COQ8A, COQ8B, COQ9, CORIN, CORIN-AS1, CORO1A, CORO1B, CORO1C, CORO2A, CORO2B, CORO6,
CORO7, COSMOC, COTL1, COX11, COX16, COX17, COX19, COX5A, COX5B, COX6A1P4, COX6B1P6, COX6B2, COX6C, COX7A2L, COX7C, COX7CP3, COX7CP4, COX8A, COX8CP1, COXFA4, COXFA4L2, CPA1, CPAMD8, CPAP, CPB2-AS1,
CPD, CPE, CPEB1, CPEB2, CPEB2-DT, CPEB3, CPEB4, CPLANE1, CPLANE2, CPLX1, CPLX2, CPM, CPNE1, CPNE2, CPNE3, CPNE5, CPNE7, CPNE8, CPNE9, CPQ, CPSF1, CPSF2, CPSF3, CPSF6, CPT1A,
CPT1C, CPT2, CPVL, CPVL-AS2, CPXM1, CR1L, CR2, CR559946.1, CRACDL, CRACR2A, CRACR2B, CRADD, CRAMP1, CRB1, CRBN, CRCP, CRCT1, CREB3, CREB3L2, CREB3L4, CREB5, CREBBP, CREBRF, CREBZF, CREG2,
CRELD1, CRELD2, CREM, CRHR1, CRIM1, CRIP1, CRIP2, CRIPT, CRISP2, CRISPLD2, CRK, CRKL, CRLF2, CRLS1, CRMP1, CROCC, CROCCP2, CROT, CRPPA, CRTAC1, CRTC2, CRTC3, CRTC3-AS1, CRY2, CRYBA2,
CRYBB1, CRYBB2P1, CRYGS, CRYZ, CRYZL1, CSAD, CSDE1, CSE1L, CSE1L-DT, CSF1, CSF1R, CSF2RA, CSF2RB, CSF2RBP1, CSF3, CSF3R, CSGALNACT1, CSHL1, CSK, CSKMT, CSMD1, CSNK1A1, CSNK1D, CSNK1E, CSNK1G2,
CSNK1G3, CSNK2A2, CSNK2B, CSPG4P13, CSPP1, CSRNP2, CSRP1, CSRP2, CSTA, CSTB, CSTF1, CSTF2, CSTF2T, CSTF3, CSTF3-DT, CT62, CT66, CT75, CTAGE1, CTAGE13P, CTBP1, CTBP1-DT, CTBP2, CTC1, CTCF,
CTDNEP1, CTDSP2, CTDSPL2, CTF1, CTF2P, CTNNA1, CTNNA1-AS1, CTNNBIP1, CTNND1, CTNND2, CTPS1, CTR9, CTRB1, CTRB2, CTSA, CTSB, CTSC, CTSH, CTSL3P, CTSS, CTSZ, CTTN, CTTNBP2, CTTNBP2NL, CU104787.1,
CUEDC1, CUL2, CUL4A, CUL4B, CUL5, CUL7, CUL9, CUTA, CUX1, CUX2, CUZD1, CWC15, CWC27, CWF19L1, CWF19L2, CXCL12, CXCL16, CXCR3, CXCR4, CXXC1, CXXC4, CXXC4-AS1, CXXC5, CYB561, CYB561A3,
CYB5B, CYB5D1, CYB5D2, CYB5R2, CYB5R4, CYB5R5, CYBC1, CYC1, CYFIP1, CYFIP2, CYGB, CYMP, CYP17A1, CYP19A1, CYP1A1, CYP1B1, CYP1B1-AS1, CYP24A1, CYP26A1, CYP26B1, CYP27A1, CYP27B1, CYP27C1, CYP2AB1P, CYP2D6,
CYP2E1, CYP2F1, CYP2R1, CYP2U1, CYP2U1-AS1, CYP2W1, CYP39A1, CYP3A4, CYP4F11, CYP4F33P, CYP4F36P, CYP4F44P, CYP4F8, CYP4V2, CYP51A1, CYP51A1-AS1, CYREN, CYRIB, CYS1, CYSLTR1, CYTH1, CYTH3, CYTH4, CYTIP, CYTOR,
CYYR1, CZIB, D2HGDH, DAAM1, DAB1, DAB2, DAB2IP, DACT1, DACT3-AS1, DAGLA, DAGLB, DALRD3, DANCR, DAO, DAP, DAP3, DAPK1, DAPK2, DAPK3, DAPL1, DARS1, DARS1-AS1, DAW1, DAXX, DAZAP1,
DBIL5P, DBN1, DBNDD2, DBT, DBX1, DBX2, DCAF12, DCAF13, DCAF15, DCAF17, DCAF4, DCAF6, DCAF8, DCAKD, DCDC1, DCDC2, DCHS1, DCLK3, DCLRE1A, DCLRE1B, DCLRE1C, DCP1A, DCP1B, DCP2, DCST2,
DCTN1, DCTN3, DCTN4, DCUN1D1, DCUN1D2, DCUN1D3, DCUN1D4, DCXR, DCXR-DT, DDAH1, DDAH2, DDB1, DDB2, DDC, DDC-AS1, DDHD1, DDHD1-DT, DDHD2, DDI2, DDIT3, DDIT4, DDN-AS1, DDOST, DDR1, DDR2,
DDX1, DDX18, DDX18P3, DDX19A, DDX19A-DT, DDX19B, DDX20, DDX20P1, DDX21, DDX23, DDX24, DDX25, DDX31, DDX39B, DDX39B-AS1, DDX3X, DDX41, DDX42, DDX43P3, DDX46, DDX5, DDX50, DDX51, DDX54, DDX55,
DDX56, DDX59, DDX59-AS1, DDX60, DDX60L, DEAF1, DECR1, DEDD, DEDD2, DEF6, DEF8, DEFA5, DEFB123, DEFB135, DEK, DELE1, DELEC1, DEMA1, DENND10, DENND11, DENND1C, DENND2A, DENND2B, DENND3, DENND3-AS1,
DENND4A, DENND4B, DENND4C, DENND5A, DENND6B, DENR, DEPDC1, DEPDC4, DEPDC5, DEPP1, DERA, DERL1, DESI1, DET1, DFFB, DGAT1, DGAT2, DGAT2L7P, DGCR2, DGCR8, DGKA, DGKD, DGKE, DGKG, DGKH,
DGKI, DGKQ, DGKZ, DGLUCY, DGUOK, DHCR7, DHCR7-DT, DHDDS, DHFR2, DHH-AS1, DHODH, DHPS, DHRS11, DHRS12, DHRS13, DHRS4-AS1, DHRS4L2, DHRS7, DHRS7B, DHRS7C, DHTKD1, DHX15, DHX29, DHX30, DHX33,
DHX35, DHX38, DHX40, DHX9, DIABLO, DIAPH1, DIMT1, DIMT1P1, DIO2, DIO2-AS1, DIO3OS, DIP2A, DIP2C, DIPK1A, DIPK1B, DIPK2A, DIRAS1, DIRAS2, DIS3, DIS3L, DIS3L2, DISC1, DISP1, DISP2, DIXDC1,
DKC1, DKK3, DKKL1, DLAT, DLEC1, DLEU2, DLG2, DLG4, DLG5, DLGAP1, DLGAP2, DLGAP3, DLGAP4, DLGAP4-AS1, DLK1, DLK2, DLL1, DLL3, DLL4, DLST, DLX1, DLX2-DT, DLX3, DLX4, DLX6,
DMAC2, DMAC2L, DMAP1, DMBT1L1, DMGDH, DMKN, DMRT1, DMRT2, DMRT3, DMTF1, DMTF1-AS1, DMWD, DMXL1, DMXL2, DNAAF1, DNAAF19, DNAAF3, DNAAF4, DNAAF4-CCPG1, DNAAF5, DNAAF8, DNAH1, DNAH10, DNAH11, DNAH12,
DNAH14, DNAH17, DNAH2, DNAH3, DNAH5, DNAH8, DNAH9, DNAI1, DNAI3, DNAI4, DNAI7, DNAJA2, DNAJA2-DT, DNAJA3, DNAJA4, DNAJB1, DNAJB11, DNAJB12, DNAJB13, DNAJB2, DNAJB4, DNAJB5, DNAJB6, DNAJB6P5, DNAJB9,
DNAJC10, DNAJC14, DNAJC16, DNAJC17, DNAJC18, DNAJC19, DNAJC2, DNAJC21, DNAJC22, DNAJC24, DNAJC25, DNAJC25-GNG10, DNAJC28, DNAJC3, DNAJC3-DT, DNAJC4, DNAJC5, DNAJC5B, DNAJC5G, DNAJC6, DNAJC7, DNAL1, DNASE1, DNASE1L2, DNASE2,
DNER, DNHD1, DNLZ, DNM1, DNM1L, DNM1P47, DNM1P49, DNM2, DNMT1, DNMT3A, DNMT3B, DNPEP, DNPEP-AS1, DNPH1, DNTTIP2, DOC2A, DOC2B, DOCK1, DOCK10, DOCK11P1, DOCK2, DOCK4, DOCK5, DOCK6, DOCK7,
DOCK7-DT, DOCK8, DOHH, DOK1, DOK2, DOK3, DOK4, DOK6, DOK7, DOLK, DONSON, DOP1A, DOP1B, DOT1L, DPAGT1, DPEP1, DPF1, DPF3, DPH1, DPH5, DPH5-DT, DPH6, DPH6-DT, DPH7, DPM1,
DPP3, DPP4, DPP6, DPP7, DPP8, DPP9, DPY19L1, DPY19L2, DPY19L2P1, DPY19L2P2, DPY19L2P4, DPY19L4, DPYD, DPYSL2, DPYSL3, DPYSL4, DPYSL5, DQX1, DR1, DRAM1, DRAM2, DRAP1, DRAXIN, DRC1, DRC10,
DRC11, DRC11L, DRC4, DRC5, DRC8, DRC9, DRD2, DRG2, DRGX, DROSHA, DSC1, DSC2, DSCAM, DSCAM-IT1, DSCC1, DSCR8, DSCR9, DSE, DSG1, DSG1-AS1, DSG2, DSG3, DSN1, DSP, DSP-AS1,
DST, DSTNP2, DSTYK, DTD1, DTHD1, DTL, DTNA, DTNA-AS1, DTNB, DTWD1, DTX1, DTX3, DTX3L, DUOX1, DUOX2, DUOXA1, DUS1L, DUS2, DUS3L, DUS4L, DUSP1, DUSP13B, DUSP14, DUSP15, DUSP16,
DUSP18, DUSP22, DUSP23, DUSP3, DUSP4, DUSP6, DUSP7, DUSP8, DUT, DUTP6, DUTP7, DUX4L18, DUX4L37, DUX4L45, DVL1, DVL2, DVL3, DXO, DYDC1, DYDC2, DYM, DYNC1H1, DYNC1I2, DYNC1LI1, DYNC1LI2-DT,
DYNC2I1, DYNC2I2, DYNC2LI1, DYNLRB1, DYNLT2B, DYNLT5, DYRK1A, DYRK1B, DYRK2, DYRK3, DYRK3-AS1, DYRK4, DYSF, DZANK1, DZIP1, DZIP1L, E2F1, E2F3, E2F6, E4F1, EAPP, EARS2, EBAG9, EBF1, EBF3,
EBF4, EBI3, EBLN3P, EBNA1BP2, ECD, ECE1, ECE2, ECEL1, ECH1, ECHDC2, ECHS1, ECI2-DT, ECPAS, ECT2, EDARADD, EDC3, EDDM3A, EDEM3, EDIL3-DT, EDN1, EDN2, EDRF1-DT, EEA1, EED, EEF1A1,
EEF1A1P19, EEF1A1P23, EEF1AKMT2, EEF1AKMT3, EEF1B2P5, EEF1D, EEF1DP7, EEF1G, EEF2, EEF2KMT, EEFSEC, EEIG2, EEPD1, EFCAB10, EFCAB11, EFCAB14, EFCAB5, EFCAB6, EFCAB6-DT, EFCAB7, EFCC1, EFHB, EFHC1, EFHD1, EFNA2,
EFNA4, EFNA4-EFNA3, EFNA5, EFNB2, EFNB3, EFR3B, EFTUD2, EGFL8, EGFLAM, EGFR, EGLN1, EGLN2, EGLN3, EGR1, EGR3, EHBP1, EHBP1-AS1, EHBP1L1, EHD1, EHD4, EHF, EHMT1, EHMT2, EI24, EID1,
EID2B, EIF1, EIF1AD, EIF1B, EIF2A, EIF2AK1, EIF2AK2, EIF2AK3, EIF2AK3-DT, EIF2AK4, EIF2AP4, EIF2B1, EIF2B2, EIF2B3, EIF2B4, EIF2B5, EIF2D, EIF2S1, EIF2S3, EIF3B, EIF3D, EIF3F, EIF3G, EIF3H, EIF3KP3,
EIF3L, EIF4A1, EIF4A2, EIF4A3, EIF4E1B, EIF4E3, EIF4EBP1, EIF4ENIF1, EIF4G1, EIF4G2, EIF4G3, EIF4H, EIF5, EIF5A, EIF5A2, EIF5B, EIF6, EIPR1, ELAC2, ELANE, ELAPOR1, ELAPOR2, ELAVL1, ELAVL3, ELF2,
ELF3, ELFN2, ELK3, ELK4, ELL3, ELMO1, ELMO2, ELMO3, ELMOD1, ELMOD2, ELMOD3, ELOA-AS1, ELOAP1, ELOBP1, ELOBP2, ELOC, ELOF1, ELOVL1, ELOVL2-AS1, ELOVL4, ELOVL6, ELP1, ELP2, ELP3, ELP5,
EMB, EMC1, EMC1-AS1, EMC10, EMC3, EMC4, EMC9, EME1, EMG1, EMG1-1, EMILIN2, EMILIN3, EML1, EML2, EML3, EML5, EML6, EMSY, EMSY-DT, EMX1, EMX2, EMX2OS, EN2, EN2-DT, ENAH,
ENC1, ENDOV, ENHO, ENKD1, ENKUR, ENO1, ENO3, ENOSF1, ENPP2, ENPP3, ENPP4, ENPP7P10, ENPP7P7, ENSA, ENSG00000004866, ENSG00000064489, ENSG00000093100, ENSG00000100101, ENSG00000103472, ENSG00000105694, ENSG00000105793, ENSG00000105889, ENSG00000106540, ENSG00000112541, ENSG00000115239,
ENSG00000116957, ENSG00000118976, ENSG00000120341, ENSG00000120709, ENSG00000122043, ENSG00000122872, ENSG00000123009, ENSG00000124224, ENSG00000124593, ENSG00000130703, ENSG00000131152, ENSG00000132832, ENSG00000133475, ENSG00000133961, ENSG00000136315, ENSG00000137843, ENSG00000139323, ENSG00000141858, ENSG00000142539, ENSG00000144455, ENSG00000144785, ENSG00000145075, ENSG00000145391, ENSG00000146147, ENSG00000146521,
ENSG00000149557, ENSG00000150526, ENSG00000151067, ENSG00000151327, ENSG00000154874, ENSG00000156273, ENSG00000158169, ENSG00000158747, ENSG00000159216, ENSG00000159239, ENSG00000159712, ENSG00000162840, ENSG00000163156, ENSG00000164053, ENSG00000164393, ENSG00000164616, ENSG00000166104, ENSG00000166848, ENSG00000166984, ENSG00000167774, ENSG00000169075, ENSG00000169093, ENSG00000170919, ENSG00000171570, ENSG00000171714,
ENSG00000173366, ENSG00000173867, ENSG00000174403, ENSG00000175779, ENSG00000176222, ENSG00000176510, ENSG00000176659, ENSG00000176700, ENSG00000176912, ENSG00000176933, ENSG00000176998, ENSG00000177418, ENSG00000177738, ENSG00000177822, ENSG00000178636, ENSG00000178734, ENSG00000178836, ENSG00000180071, ENSG00000180172, ENSG00000180385, ENSG00000180581, ENSG00000181222, ENSG00000181741, ENSG00000182230, ENSG00000182912,
ENSG00000183239, ENSG00000183308, ENSG00000183586, ENSG00000183663, ENSG00000183929, ENSG00000184012, ENSG00000184188, ENSG00000184220, ENSG00000184523, ENSG00000185168, ENSG00000185607, ENSG00000185641, ENSG00000185960, ENSG00000186184, ENSG00000186301, ENSG00000186448, ENSG00000186854, ENSG00000187536, ENSG00000187952, ENSG00000188002, ENSG00000188185, ENSG00000188280, ENSG00000188365, ENSG00000188850, ENSG00000196295,
ENSG00000196301, ENSG00000196605, ENSG00000196741, ENSG00000197182, ENSG00000197536, ENSG00000197912, ENSG00000197943, ENSG00000198106, ENSG00000199319, ENSG00000199480, ENSG00000199815, ENSG00000199831, ENSG00000200131, ENSG00000200243, ENSG00000200312, ENSG00000200867, ENSG00000201395, ENSG00000201423, ENSG00000202217, ENSG00000202360, ENSG00000203307, ENSG00000203321, ENSG00000203441, ENSG00000203497, ENSG00000203546,
ENSG00000203706, ENSG00000203709, ENSG00000203761, ENSG00000203804, ENSG00000204003, ENSG00000204194, ENSG00000204434, ENSG00000204529, ENSG00000204584, ENSG00000204709, ENSG00000204791, ENSG00000204860, ENSG00000205018, ENSG00000205360, ENSG00000205361, ENSG00000205424, ENSG00000205534, ENSG00000205622, ENSG00000205822, ENSG00000205971, ENSG00000205976, ENSG00000206120, ENSG00000206828, ENSG00000212978, ENSG00000213016,
ENSG00000213050, ENSG00000213061, ENSG00000213080, ENSG00000213087, ENSG00000213159, ENSG00000213177, ENSG00000213204, ENSG00000213209, ENSG00000213262, ENSG00000213297, ENSG00000213328, ENSG00000213344, ENSG00000213393, ENSG00000213433, ENSG00000213438, ENSG00000213453, ENSG00000213560, ENSG00000213604, ENSG00000213673, ENSG00000213703, ENSG00000213731, ENSG00000213888, ENSG00000213904, ENSG00000213959, ENSG00000214077,
ENSG00000214145, ENSG00000214264, ENSG00000214298, ENSG00000214330, ENSG00000214347, ENSG00000214439, ENSG00000214533, ENSG00000214534, ENSG00000214584, ENSG00000214695, ENSG00000214743, ENSG00000214796, ENSG00000214815, ENSG00000214900, ENSG00000214904, ENSG00000214908, ENSG00000214999, ENSG00000215006, ENSG00000215154, ENSG00000215156, ENSG00000215158, ENSG00000215165, ENSG00000215198, ENSG00000215381, ENSG00000215440,
ENSG00000215448, ENSG00000215478, ENSG00000215483, ENSG00000215512, ENSG00000215838, ENSG00000215878, ENSG00000216439, ENSG00000216657, ENSG00000216723, ENSG00000216775, ENSG00000217027, ENSG00000217372, ENSG00000217527, ENSG00000217801, ENSG00000217825, ENSG00000218175, ENSG00000218261, ENSG00000218586, ENSG00000218672, ENSG00000218749, ENSG00000218868, ENSG00000219163, ENSG00000219273, ENSG00000219487, ENSG00000219491,
ENSG00000219565, ENSG00000219928, ENSG00000220412, ENSG00000220541, ENSG00000220734, ENSG00000221990, ENSG00000222174, ENSG00000222210, ENSG00000222397, ENSG00000222439, ENSG00000222515, ENSG00000222744, ENSG00000223012, ENSG00000223349, ENSG00000223375, ENSG00000223398, ENSG00000223419, ENSG00000223473, ENSG00000223475, ENSG00000223478, ENSG00000223495, ENSG00000223508, ENSG00000223528, ENSG00000223539, ENSG00000223559,
ENSG00000223657, ENSG00000223691, ENSG00000223721, ENSG00000223725, ENSG00000223734, ENSG00000223745, ENSG00000223768, ENSG00000223774, ENSG00000223791, ENSG00000223797, ENSG00000223804, ENSG00000223813, ENSG00000223841, ENSG00000223986, ENSG00000224001, ENSG00000224078, ENSG00000224235, ENSG00000224251, ENSG00000224309, ENSG00000224321, ENSG00000224344, ENSG00000224366, ENSG00000224388, ENSG00000224415, ENSG00000224467,
ENSG00000224486, ENSG00000224505, ENSG00000224547, ENSG00000224553, ENSG00000224614, ENSG00000224616, ENSG00000224629, ENSG00000224647, ENSG00000224713, ENSG00000224723, ENSG00000224807, ENSG00000224836, ENSG00000224839, ENSG00000224861, ENSG00000224864, ENSG00000224896, ENSG00000225039, ENSG00000225063, ENSG00000225098, ENSG00000225118, ENSG00000225122, ENSG00000225123, ENSG00000225138, ENSG00000225156, ENSG00000225193,
ENSG00000225212, ENSG00000225226, ENSG00000225234, ENSG00000225259, ENSG00000225345, ENSG00000225360, ENSG00000225365, ENSG00000225398, ENSG00000225407, ENSG00000225446, ENSG00000225463, ENSG00000225510, ENSG00000225511, ENSG00000225580, ENSG00000225603, ENSG00000225642, ENSG00000225719, ENSG00000225741, ENSG00000225760, ENSG00000225774, ENSG00000225807, ENSG00000225811, ENSG00000225813, ENSG00000225880, ENSG00000225885,
ENSG00000225914, ENSG00000225938, ENSG00000225947, ENSG00000225969, ENSG00000225978, ENSG00000225979, ENSG00000225981, ENSG00000225992, ENSG00000226025, ENSG00000226036, ENSG00000226040, ENSG00000226067, ENSG00000226068, ENSG00000226074, ENSG00000226147, ENSG00000226212, ENSG00000226226, ENSG00000226233, ENSG00000226239, ENSG00000226284, ENSG00000226330, ENSG00000226386, ENSG00000226419, ENSG00000226435, ENSG00000226441,
ENSG00000226461, ENSG00000226472, ENSG00000226510, ENSG00000226537, ENSG00000226558, ENSG00000226570, ENSG00000226644, ENSG00000226659, ENSG00000226693, ENSG00000226701, ENSG00000226767, ENSG00000226801, ENSG00000226803, ENSG00000226825, ENSG00000226853, ENSG00000226859, ENSG00000226864, ENSG00000226886, ENSG00000226900, ENSG00000226912, ENSG00000226944, ENSG00000226945, ENSG00000226968, ENSG00000226977, ENSG00000226981,
ENSG00000226987, ENSG00000227001, ENSG00000227014, ENSG00000227028, ENSG00000227036, ENSG00000227073, ENSG00000227077, ENSG00000227080, ENSG00000227135, ENSG00000227175, ENSG00000227198, ENSG00000227203, ENSG00000227212, ENSG00000227257, ENSG00000227262, ENSG00000227264, ENSG00000227358, ENSG00000227376, ENSG00000227468, ENSG00000227482, ENSG00000227486, ENSG00000227491, ENSG00000227492, ENSG00000227508, ENSG00000227540,
ENSG00000227543, ENSG00000227585, ENSG00000227615, ENSG00000227625, ENSG00000227660, ENSG00000227671, ENSG00000227702, ENSG00000227706, ENSG00000227710, ENSG00000227711, ENSG00000227766, ENSG00000227775, ENSG00000227790, ENSG00000227799, ENSG00000227803, ENSG00000227905, ENSG00000227925, ENSG00000227938, ENSG00000227946, ENSG00000227959, ENSG00000228015, ENSG00000228144, ENSG00000228161, ENSG00000228175, ENSG00000228218,
ENSG00000228247, ENSG00000228265, ENSG00000228288, ENSG00000228293, ENSG00000228318, ENSG00000228322, ENSG00000228350, ENSG00000228366, ENSG00000228393, ENSG00000228415, ENSG00000228420, ENSG00000228432, ENSG00000228481, ENSG00000228485, ENSG00000228512, ENSG00000228522, ENSG00000228525, ENSG00000228585, ENSG00000228601, ENSG00000228624, ENSG00000228639, ENSG00000228667, ENSG00000228700, ENSG00000228702, ENSG00000228757,
ENSG00000228791, ENSG00000228801, ENSG00000228816, ENSG00000228839, ENSG00000228903, ENSG00000228917, ENSG00000228933, ENSG00000228948, ENSG00000228962, ENSG00000228966, ENSG00000228974, ENSG00000228982, ENSG00000229017, ENSG00000229023, ENSG00000229068, ENSG00000229097, ENSG00000229106, ENSG00000229161, ENSG00000229172, ENSG00000229228, ENSG00000229325, ENSG00000229334, ENSG00000229386, ENSG00000229388, ENSG00000229390,
ENSG00000229401, ENSG00000229436, ENSG00000229473, ENSG00000229497, ENSG00000229530, ENSG00000229582, ENSG00000229593, ENSG00000229672, ENSG00000229694, ENSG00000229715, ENSG00000229723, ENSG00000229766, ENSG00000229782, ENSG00000229836, ENSG00000229858, ENSG00000229862, ENSG00000229878, ENSG00000229922, ENSG00000229931, ENSG00000229947, ENSG00000229948, ENSG00000230021, ENSG00000230061, ENSG00000230122, ENSG00000230124,
ENSG00000230140, ENSG00000230155, ENSG00000230157, ENSG00000230161, ENSG00000230185, ENSG00000230201, ENSG00000230204, ENSG00000230212, ENSG00000230216, ENSG00000230244, ENSG00000230284, ENSG00000230337, ENSG00000230385, ENSG00000230415, ENSG00000230428, ENSG00000230438, ENSG00000230450, ENSG00000230457, ENSG00000230478, ENSG00000230485, ENSG00000230500, ENSG00000230501, ENSG00000230521, ENSG00000230530, ENSG00000230555,
ENSG00000230564, ENSG00000230570, ENSG00000230571, ENSG00000230607, ENSG00000230612, ENSG00000230618, ENSG00000230647, ENSG00000230681, ENSG00000230682, ENSG00000230695, ENSG00000230731, ENSG00000230739, ENSG00000230789, ENSG00000230832, ENSG00000230866, ENSG00000230879, ENSG00000230910, ENSG00000230952, ENSG00000230955, ENSG00000231100, ENSG00000231113, ENSG00000231154, ENSG00000231160, ENSG00000231170, ENSG00000231188,
ENSG00000231196, ENSG00000231302, ENSG00000231328, ENSG00000231409, ENSG00000231424, ENSG00000231441, ENSG00000231471, ENSG00000231480, ENSG00000231544, ENSG00000231546, ENSG00000231550, ENSG00000231584, ENSG00000231585, ENSG00000231668, ENSG00000231703, ENSG00000231711, ENSG00000231715, ENSG00000231739, ENSG00000231770, ENSG00000231793, ENSG00000231808, ENSG00000231840, ENSG00000231856, ENSG00000231916, ENSG00000231920,
ENSG00000231978, ENSG00000231980, ENSG00000231991, ENSG00000232022, ENSG00000232057, ENSG00000232063, ENSG00000232065, ENSG00000232080, ENSG00000232098, ENSG00000232104, ENSG00000232162, ENSG00000232202, ENSG00000232203, ENSG00000232260, ENSG00000232273, ENSG00000232298, ENSG00000232354, ENSG00000232380, ENSG00000232406, ENSG00000232480, ENSG00000232486, ENSG00000232493, ENSG00000232504, ENSG00000232600, ENSG00000232610,
ENSG00000232624, ENSG00000232633, ENSG00000232668, ENSG00000232725, ENSG00000232727, ENSG00000232736, ENSG00000232789, ENSG00000232793, ENSG00000232851, ENSG00000232873, ENSG00000232874, ENSG00000232903, ENSG00000232912, ENSG00000232963, ENSG00000233008, ENSG00000233021, ENSG00000233058, ENSG00000233073, ENSG00000233098, ENSG00000233109, ENSG00000233183, ENSG00000233203, ENSG00000233246, ENSG00000233396, ENSG00000233454,
ENSG00000233457, ENSG00000233483, ENSG00000233487, ENSG00000233509, ENSG00000233529, ENSG00000233537, ENSG00000233588, ENSG00000233613, ENSG00000233626, ENSG00000233639, ENSG00000233672, ENSG00000233677, ENSG00000233711, ENSG00000233712, ENSG00000233716, ENSG00000233720, ENSG00000233730, ENSG00000233766, ENSG00000233792, ENSG00000233806, ENSG00000233825, ENSG00000233848, ENSG00000233915, ENSG00000233933, ENSG00000233937,
ENSG00000233962, ENSG00000233974, ENSG00000233975, ENSG00000234026, ENSG00000234042, ENSG00000234102, ENSG00000234174, ENSG00000234206, ENSG00000234233, ENSG00000234262, ENSG00000234279, ENSG00000234282, ENSG00000234283, ENSG00000234311, ENSG00000234382, ENSG00000234398, ENSG00000234402, ENSG00000234436, ENSG00000234457, ENSG00000234496, ENSG00000234502, ENSG00000234509, ENSG00000234513, ENSG00000234595, ENSG00000234644,
ENSG00000234648, ENSG00000234663, ENSG00000234695, ENSG00000234699, ENSG00000234770, ENSG00000234772, ENSG00000234775, ENSG00000234816, ENSG00000234896, ENSG00000234961, ENSG00000235013, ENSG00000235021, ENSG00000235051, ENSG00000235062, ENSG00000235081, ENSG00000235088, ENSG00000235090, ENSG00000235108, ENSG00000235151, ENSG00000235159, ENSG00000235181, ENSG00000235189, ENSG00000235214, ENSG00000235243, ENSG00000235278,
ENSG00000235347, ENSG00000235354, ENSG00000235361, ENSG00000235370, ENSG00000235371, ENSG00000235454, ENSG00000235494, ENSG00000235500, ENSG00000235501, ENSG00000235525, ENSG00000235581, ENSG00000235617, ENSG00000235734, ENSG00000235785, ENSG00000235790, ENSG00000235848, ENSG00000235910, ENSG00000235964, ENSG00000235988, ENSG00000236008, ENSG00000236021, ENSG00000236044, ENSG00000236121, ENSG00000236136, ENSG00000236216,
ENSG00000236318, ENSG00000236325, ENSG00000236333, ENSG00000236352, ENSG00000236355, ENSG00000236408, ENSG00000236420, ENSG00000236473, ENSG00000236476, ENSG00000236514, ENSG00000236519, ENSG00000236533, ENSG00000236540, ENSG00000236591, ENSG00000236677, ENSG00000236686, ENSG00000236712, ENSG00000236717, ENSG00000236816, ENSG00000236818, ENSG00000236890, ENSG00000236894, ENSG00000236930, ENSG00000237004, ENSG00000237008,
ENSG00000237042, ENSG00000237054, ENSG00000237092, ENSG00000237154, ENSG00000237212, ENSG00000237249, ENSG00000237259, ENSG00000237263, ENSG00000237274, ENSG00000237298, ENSG00000237317, ENSG00000237352, ENSG00000237360, ENSG00000237380, ENSG00000237382, ENSG00000237423, ENSG00000237438, ENSG00000237451, ENSG00000237499, ENSG00000237514, ENSG00000237517, ENSG00000237530, ENSG00000237557, ENSG00000237590, ENSG00000237639,
ENSG00000237645, ENSG00000237659, ENSG00000237740, ENSG00000237753, ENSG00000237784, ENSG00000237797, ENSG00000237920, ENSG00000237945, ENSG00000237979, ENSG00000237980, ENSG00000238018, ENSG00000238021, ENSG00000238108, ENSG00000238123, ENSG00000238132, ENSG00000238151, ENSG00000238221, ENSG00000238287, ENSG00000238324, ENSG00000239332, ENSG00000239523, ENSG00000239544, ENSG00000239641, ENSG00000239809, ENSG00000239881,
ENSG00000239985, ENSG00000240006, ENSG00000240050, ENSG00000240063, ENSG00000240132, ENSG00000240163, ENSG00000240219, ENSG00000240429, ENSG00000240435, ENSG00000240477, ENSG00000240489, ENSG00000240513, ENSG00000240524, ENSG00000240535, ENSG00000240652, ENSG00000240667, ENSG00000240790, ENSG00000240813, ENSG00000240875, ENSG00000240914, ENSG00000240919, ENSG00000241035, ENSG00000241095, ENSG00000241228, ENSG00000241257,
ENSG00000241318, ENSG00000241473, ENSG00000241499, ENSG00000241592, ENSG00000241721, ENSG00000241738, ENSG00000241946, ENSG00000242073, ENSG00000242147, ENSG00000242151, ENSG00000242242, ENSG00000242262, ENSG00000242337, ENSG00000242444, ENSG00000242507, ENSG00000242640, ENSG00000242686, ENSG00000242759, ENSG00000242771, ENSG00000242992, ENSG00000243016, ENSG00000243024, ENSG00000243038, ENSG00000243300, ENSG00000243302,
ENSG00000243385, ENSG00000243518, ENSG00000243675, ENSG00000243680, ENSG00000243744, ENSG00000243766, ENSG00000243939, ENSG00000243993, ENSG00000244039, ENSG00000244060, ENSG00000244171, ENSG00000244211, ENSG00000244245, ENSG00000244300, ENSG00000244358, ENSG00000244361, ENSG00000244479, ENSG00000244493, ENSG00000244513, ENSG00000244541, ENSG00000244573, ENSG00000244604, ENSG00000244619, ENSG00000244649, ENSG00000244682,
ENSG00000244879, ENSG00000245059, ENSG00000245112, ENSG00000245281, ENSG00000245322, ENSG00000245526, ENSG00000245552, ENSG00000245694, ENSG00000245750, ENSG00000245904, ENSG00000246095, ENSG00000246250, ENSG00000246263, ENSG00000246323, ENSG00000246448, ENSG00000246560, ENSG00000246596, ENSG00000246877, ENSG00000246889, ENSG00000247049, ENSG00000247134, ENSG00000247199, ENSG00000247311, ENSG00000247317, ENSG00000247324
